Organism: Sus scrofa
Source: Gene Ontology annotations
Aspect: cellular component
Evidence codes: IEA electronic annotation

Genes annotated directly (1):
- SUCLG2: part of, IEA

GO term: succinate-CoA ligase complex (GDP-forming)
A heterodimeric enzyme complex, usually composed of an alpha and beta chain. Functions in the TCA cycle, hydrolyzing succinyl-CoA into succinate and CoA, thereby forming GTP.
Identifier: GO:0045244
Synonyms: succinyl-CoA synthetase, GDP-forming
Parent terms: is a succinate-CoA ligase complex
